# rxrb

Organism: Homo sapiens
Source: Harmonizome dataset GeneRIF Biological Term Annotations
Set type: biological term
Association: gene-biological term associations from literature-supported statements describing functions of genes
Measurement: association by literature curation

retinoid X receptor, beta. This gene encodes a member of the retinoid X receptor (RXR) family of nuclear receptors which are involved in mediating the effects of retinoic acid (RA). The encoded protein forms homodimers with the retinoic acid, thyroid hormone, and vitamin D receptors, increasing both DNA binding and transcriptional function on their respective response elements. This gene lies within the major histocompatibility complex (MHC) class II region on chromosome 6. Alternatively spliced transcript variants encoding multiple isoforms have been observed for this gene. [provided by RefSeq, Jul 2012] (NCBI Entrez Gene Database, 6257)

Genes (2):
- HLA-DPB1 (major histocompatibility complex, class II, DP beta 1)
- RXRB (retinoid X receptor beta)
